Organism: Rattus norvegicus
Source: miEAA, GO Annotations indirect mature

microRNAs (1):
rno-miR-210-3p

microRNA set: very-low-density lipoprotein particle assembly (GO:0034379)
